Organism: Homo sapiens
Source: DisGeNET, all sources
Class: Disease or Syndrome

Score 0.3 or more (1):
ABCD4

Score 0.1 to 0.3 (9):
- MTR (5-methyltetrahydrofolate-homocysteine methyltransferase)
- CALR (calreticulin)
- CD40LG (CD40 ligand)
- CFL1 (cofilin 1)
- CUBN (cubilin)
- BBS1 (Bardet-Biedl syndrome 1)
- MTHFR (methylenetetrahydrofolate reductase)
- AMN (amnion associated transmembrane protein)
- ZDHHC24 (zDHHC palmitoyltransferase 24)

Score below 0.1, mostly text-mined (19):
- CBLIF (cobalamin binding intrinsic factor)
- CD320 (CD320 molecule)
- TCN2 (transcobalamin 2)
- MMD (monocyte to macrophage differentiation associated)
- PPBP (pro-platelet basic protein)
- TCN1 (transcobalamin 1)
- MMACHC (metabolism of cobalamin associated C)
- FUT2 (fucosyltransferase 2 (H blood group))
- HCFC1 (host cell factor C1)
- LRP2 (LDL receptor related protein 2)
- MUC1 (mucin 1, cell surface associated)
- MVK (mevalonate kinase)
- NUCB2 (nucleobindin 2)
- SLC19A2 (solute carrier family 19 member 2)
- TCIM (transcriptional and immune response regulator)
- THAP11 (THAP domain containing 11)
- HAMP (hepcidin antimicrobial peptide)
- KCTD10 (potassium channel tetramerization domain containing 10)
- RN7SL263P (RNA, 7SL, cytoplasmic 263, pseudogene)

Disease: Vitamin B 12 Deficiency
UMLS: C0042847
